# Neutrophil, Brain

Organism: Homo sapiens
Source: CellMarker 2.0
Tissue: Brain
Condition: normal

Marker genes (3):
- ELANE (elastase, neutrophil expressed): reported as NE; review (PMID 35358095)
- MPO (myeloperoxidase): experiment (PMID 18825001); review (PMID 35358095)
- H3cit: review (PMID 35358095)

Cell Ontology: CL:0000775
Papers: Evidence of inflammatory cell involvement in brain arteriovenous malformations. Neurosurgery 2008 (PMID 18825001) | Neutrophil extracellular traps regulate ischemic stroke brain injury. The Journal of clinical investigation 2022 (PMID 35358095)
